# Cutaneous hypersensitivity

Organism: Homo sapiens
Source: Enrichr library DisGeNET
Set type: genes associated with a disease
Resource: https://www.disgenet.org

Genes (10):
THBS1 GSTM1 IL5 SLCO6A1 CCL27 CX3CL1 GSTK1 FEV HLA-DRB1 CCR10
